Organism: Homo sapiens
Source: KEA3, NetworKIN library
Content: substrates predicted by NetworKIN

Predicted substrates (41):
AKT1, ATR, AURKB, AXIN1, BCL2L11, BCR, CAMK2B, CAPN1, CLK3, CTNND1, EGFR, EVPL, FANCM, FOXO1, GBA1, HRAS, HTRA2, IRS1, IRS2, MINK1, MTOR, PARD3, PLA2G3, PLA2G4A, PNN,
PPP1R1B, PPP2R5B, PPP2R5C, PRKAB1, PTPN1, RBMX, RYR2, SMN2, SP1, SRC, SRSF5, SRSF9, THBS3, TOPBP1, TRA2B, TRPV6

Kinase: CLK2 (CDC like kinase 2)
